Organism: Homo sapiens
Source: miEAA, MNDR precursor

microRNAs (1):
- hsa-mir-210

microRNA set: Enteropathy
